# Intestinal Reperfusion Injury

Organism: Homo sapiens
Source: Rat Genome Database disease ontology annotations
Evidence codes: IAGP association of genotype and phenotype; IDA direct assay; IEP expression pattern; IMP mutant phenotype; ISO sequence orthology

Adverse functional, metabolic, or structural changes in ischemic tissues resulting from the restoration of blood flow to the intestinal tract, including swelling; hemorrhage; necrosis; and damage from free radicals.

Genes annotated directly (43):
- CRP (C-reactive protein): ISO PMID:17981193
- HMOX1 (heme oxygenase 1): treatment, ISO PMID:19362701
- NQO1 (NAD(P)H quinone dehydrogenase 1): treatment, ISO PMID:28382390
- ACE (angiotensin I converting enzyme): ISO PMID:15001561
- TNF (tumor necrosis factor): treatment, ISO PMID:22079846
- NOS3 (nitric oxide synthase 3): treatment, ISO PMID:16610051
- HMGB1 (high mobility group box 1): ISO PMID:22093738
- TREM1 (triggering receptor expressed on myeloid cells 1): ameliorates, ISO PMID:18091551
- CLDN3 (claudin 3): ISO PMID:19929946
- FASLG (Fas ligand): treatment, ISO PMID:29170412
- RELA (RELA proto-oncogene, NF-kB subunit): treatment, ISO PMID:22079846
- MIR155 (microRNA 155): ISO PMID:30206757
- PARG (poly(ADP-ribose) glycohydrolase): treatment, ISO PMID:15791006
- SERPINC1 (serpin family C member 1): treatment, ISO PMID:21046505
- CYP1A2 (cytochrome P450 family 1 subfamily A member 2): treatment, ISO PMID:22079846
- GPT (glutamic--pyruvic transaminase): ISO PMID:16557159
- LBP (lipopolysaccharide binding protein): ISO PMID:22493902
- NFKBIA (NFKB inhibitor alpha): treatment, ISO PMID:22079846
- ATP5F1D (ATP synthase F1 subunit delta): treatment, ISO PMID:24232000
- HP (haptoglobin): treatment, ISO PMID:11922743
- CCL2 (C-C motif chemokine ligand 2): ISO PMID:18475188
- VWF (von Willebrand factor): ISO PMID:10365842
- MBL2 (mannose binding lectin 2): severity, IAGP PMID:19477015
- PROC (protein C, inactivator of coagulation factors Va and VIIIa): treatment, IDA PMID:15187522
- CASP3 (caspase 3): treatment, ISO PMID:23946597
- TRAF6 (TNF receptor associated factor 6): ISO PMID:27538408
- CLDN5 (claudin 5): ISO PMID:19929946
- IL6 (interleukin 6): treatment, ISO PMID:11959089; ISO PMID:22079846
- MIR21 (microRNA 21): ISO PMID:30309483
- PPP1R15A (protein phosphatase 1 regulatory subunit 15A): IEP PMID:20965186
- SERPINE1 (serpin family E member 1): ISO PMID:12717359
- F7 (coagulation factor VII): IMP PMID:22920553
- XDH (xanthine dehydrogenase): treatment, ISO PMID:23010742
- NR1H4 (nuclear receptor subfamily 1 group H member 4): disease progression, ISO PMID:23331901
- AHR (aryl hydrocarbon receptor): treatment, ISO PMID:22079846; ISO PMID:37387514
- CD14 (CD14 molecule): ISO PMID:22493902
- SOCS1 (suppressor of cytokine signaling 1): treatment, ISO PMID:27538408
- CASP9 (caspase 9): treatment, ISO PMID:23946597
- AGT (angiotensinogen): ISO PMID:15001561
- CSF3 (colony stimulating factor 3): treatment, IDA PMID:9117128
- JAK2 (Janus kinase 2): ISO PMID:22777122
- ICAM1 (intercellular adhesion molecule 1): ISO PMID:12095141 | treatment, ISO PMID:22079846
- CLDN1 (claudin 1): ISO PMID:19929946

Identifier: DOID:9007755
Synonyms: intestinal ischemia-reperfusion injury
Parent terms: is a Reperfusion Injury; is a Intestinal Ischemia
